Disease: cervical adenocarcinoma
Species: Mus musculus
Database: Alliance of Genome Resources disease annotations
Description: A cervix carcinoma that derives from epithelial cells of glandular origin.
Identifier: DOID:3702
Synonyms: adenocarcinoma cervix uteri; adenocarcinoma of cervix; adenocarcinoma of the uterine cervix
Parent terms: is a cervix carcinoma; is a adenocarcinoma
Child terms with annotated genes: cervical mucinous adenocarcinoma (1)
Evidence codes: IEA electronic annotation

Associated genes (4):
- Trp53 (transformation related protein 53): marker via orthology, IEA based on TP53 (Hsa)
- Tfrc (transferrin receptor): marker via orthology, IEA based on TFRC (Hsa)
- Tff1 (trefoil factor 1): marker via orthology, IEA based on TFF1 (Hsa)
- Spink1 (serine peptidase inhibitor, Kazal type 1): marker via orthology, IEA based on SPINK1 (Hsa)

Further genes annotated to more specific terms (1):
- Stk11 (serine/threonine kinase 11)
